PMC10363146-41598 2023 38681 MOESM1 ESM.pdf-421-NACC2 NACC2
Homo sapiens, Enrichr library Rummagene transcription factors

Study: PMC10363146
Set type: gene sets mined from supplementary tables of open-access papers
Resource: https://rummagene.com/

Genes (22):
CCER1, SACK1D, KCNK18, PTPN20, USP46, KPRP, IGF2BP2, SLC25A33, OGFRL1, SPTBN2, COX14, SLC38A10, PIGA, HEXA, SINHCAF, TAF1B, OR51I2, SEC24B, XKR6, CASK, FOXB1, MMP3
